Genetic Predisposition to Disease
Homo sapiens, Rat Genome Database disease ontology annotations

A latent susceptibility to disease at the genetic level, which may be activated under certain conditions.

Identifier: DOID:9000397
Synonyms: Genetic Predisposition; Genetic Susceptibility
Parent terms: is a Disease Susceptibility
Child terms with annotated genes: Tumor Predisposition Syndrome (8)
Evidence codes: EXP inferred from experiment

Genes annotated directly (50):
- ABAT (4-aminobutyrate aminotransferase): EXP from CTD PMID:21552517
- ABCB1 (ATP binding cassette subfamily B member 1): EXP from CTD PMID:22311042
- ACE (angiotensin I converting enzyme): EXP from CTD PMID:18727619
- ADH1B (alcohol dehydrogenase 1B (class I), beta polypeptide): EXP from CTD PMID:16404797
- ADH1C (alcohol dehydrogenase 1C (class I), gamma polypeptide): EXP from CTD PMID:16404797
- ADORA1 (adenosine A1 receptor): EXP from CTD PMID:19019667
- ADORA2A (adenosine A2a receptor): EXP from CTD PMID:19019667
- ALAD (aminolevulinate dehydratase): EXP from CTD PMID:20123609
- ALDH2 (aldehyde dehydrogenase 2 family member): EXP from CTD PMID:16404797
- ANKRD20A2P (ankyrin repeat domain 20 family member A2, pseudogene): EXP from CTD PMID:29054765
- APEX1 (apurinic/apyrimidinic endodeoxyribonuclease 1): EXP from CTD PMID:24036326
- ARHGEF5 (Rho guanine nucleotide exchange factor 5): EXP from CTD PMID:29054765
- BAP1 (BRCA1 associated deubiquitinase 1): EXP from CTD PMID:24928783
- CACNA1C (calcium voltage-gated channel subunit alpha1 C): EXP from CTD PMID:28696432
- CAT (catalase): EXP from CTD PMID:35764155
- CHD4 (chromodomain helicase DNA binding protein 4): EXP from CTD PMID:35362730
- CYP17A1 (cytochrome P450 family 17 subfamily A member 1): EXP from CTD PMID:35764155
- CYP2C19 (cytochrome P450 family 2 subfamily C member 19): EXP from CTD PMID:27356304
- EGF (epidermal growth factor): EXP from CTD PMID:14514962
- ERCC1 (ERCC excision repair 1, endonuclease non-catalytic subunit): EXP from CTD PMID:24036326
- ERCC4 (ERCC excision repair 4, endonuclease catalytic subunit): EXP from CTD PMID:24036326
- ERCC5 (ERCC excision repair 5, endonuclease): EXP from CTD PMID:34182385
- ESR1 (estrogen receptor 1): EXP from CTD PMID:35764155
- FCER1G (Fc epsilon receptor Ig): EXP from CTD PMID:18595682
- GATAD2A (GATA zinc finger domain containing 2A): EXP from CTD PMID:35362730
- GPX1 (glutathione peroxidase 1): EXP from CTD PMID:35764155
- GSTM1 (glutathione S-transferase mu 1): EXP from CTD PMID:24036326
- HLA-A (major histocompatibility complex, class I, A): EXP from CTD PMID:3459889
- HLA-B (major histocompatibility complex, class I, B): EXP from CTD PMID:3459889
- IL10 (interleukin 10): EXP from CTD PMID:19222424
- IL1B (interleukin 1 beta): EXP from CTD PMID:22467534
- IL4R (interleukin 4 receptor): EXP from CTD PMID:30472377
- JAK2 (Janus kinase 2): EXP from CTD PMID:29047144
- KCNJ8 (potassium inwardly rectifying channel subfamily J member 8): EXP from CTD PMID:19120683
- MECOM (MDS1 and EVI1 complex locus): EXP from CTD PMID:29047144
- MSH6 (mutS homolog 6): EXP from CTD PMID:29616133
- MSLN (mesothelin): EXP from CTD PMID:35396937
- MT2A (metallothionein 2A): EXP from CTD PMID:27122239
- MYO18B (myosin XVIIIB): EXP from CTD PMID:29054765
- OGG1 (8-oxoguanine DNA glycosylase): EXP from CTD PMID:24036326
- PON1 (paraoxonase 1): EXP from CTD PMID:35764155
- PPP3CC (protein phosphatase 3 catalytic subunit gamma): EXP from CTD PMID:29275364
- RAD51 (RAD51 recombinase): EXP from CTD PMID:22613844
- SLC6A3 (solute carrier family 6 member 3): EXP from CTD PMID:27219321
- SOD1 (superoxide dismutase 1): EXP from CTD PMID:35764155
- TERT (telomerase reverse transcriptase): EXP from CTD PMID:29047144
- TGFA (transforming growth factor alpha): EXP from CTD PMID:14514962
- XRCC3 (X-ray repair cross complementing 3): EXP from CTD PMID:22613844
- ZNF595 (zinc finger protein 595): EXP from CTD PMID:29054765
- ZNF812P (zinc finger protein 812, pseudogene): EXP from CTD PMID:29054765

Further genes annotated to more specific terms (7):
- ATM (ATM serine/threonine kinase)
- CHEK2 (checkpoint kinase 2)
- HCCS-DT (HCCS divergent transcript)
- MAD1L1 (mitotic arrest deficient 1 like 1)
- MBD4 (methyl-CpG binding domain 4, DNA glycosylase)
- SMARCA4 (SWI/SNF related BAF chromatin remodeling complex subunit ATPase 4)
- SMARCB1 (SWI/SNF related BAF chromatin remodeling complex subunit B1)
